# microglial cell activation

Organism: Danio rerio
Source: Gene Ontology annotations
Aspect: biological process
Evidence codes: IMP mutant phenotype

The change in morphology and behavior of a microglial cell resulting from exposure to a cytokine, chemokine, cellular ligand, or soluble factor.

Genes annotated directly (1):
- sgsh (N-sulfoglucosamine sulfohydrolase (sulfamidase)): acts upstream of or within, IMP PMID:34073041

Identifier: GO:0001774
Parent terms: is a leukocyte activation involved in inflammatory response; is a macrophage activation; is a glial cell activation
